# MP_ANOVULATION

Organism: Mus musculus
Source: MSigDB 2026.2.Mm, Mammalian Phenotype Ontology

complete failure of ovum to be released from an ovarian follicle

Members (29):
- Ntmt1 (N-terminal Xaa-Pro-Lys N-methyltransferase 1)
- Npc1 (NPC intracellular cholesterol transporter 1)
- Sirt1 (sirtuin 1)
- Nrip1 (nuclear receptor interacting protein 1)
- Cyp19a1 (cytochrome P450, family 19, subfamily a, polypeptide 1)
- Esr2 (estrogen receptor 2 (beta))
- Ybx2 (Y box protein 2)
- Fancl (Fanconi anemia, complementation group L)
- Six6 (sine oculis-related homeobox 6)
- Tent5b (terminal nucleotidyltransferase 5B)
- Lepr (leptin receptor)
- Ggt1 (gamma-glutamyltransferase 1)
- Tbpl2 (TATA box binding protein like 2)
- Sgpl1 (sphingosine phosphate lyase 1)
- Ptgs2 (prostaglandin-endoperoxide synthase 2)
- Afp (alpha fetoprotein)
- Cyp27b1 (cytochrome P450, family 27, subfamily b, polypeptide 1)
- Irs2 (insulin receptor substrate 2)
- Camk4 (calcium/calmodulin-dependent protein kinase IV)
- Pgr (progesterone receptor)
- Esr1 (estrogen receptor 1 (alpha))
- Gja4 (gap junction protein, alpha 4)
- Egr1 (early growth response 1)
- Fshr (follicle stimulating hormone receptor)
- Ubb (ubiquitin B)
- Trp73 (transformation related protein 73)
- Ddr2 (discoidin domain receptor family, member 2)
- Kiss1r (KISS1 receptor)
- Nos3 (nitric oxide synthase 3, endothelial cell)

Exact source: MP:0008869
